Organism: Candida dubliniensis CD36
Source: Gene Ontology annotations
Aspect: biological process
Evidence codes: IEA electronic annotation

Genes annotated directly (1):
- KAR3 (Kar3p): acts upstream of or within, IEA

GO term: microtubule bundle formation
A process that results in a parallel arrangement of microtubules.
Identifier: GO:0001578
Synonyms: microtubule bundling
Parent terms: is a microtubule cytoskeleton organization
